# regulation of protein localization to plasma membrane

Organism: Danio rerio
Source: Gene Ontology annotations
Aspect: biological process
Evidence codes: IBA biological aspect of ancestor; ISS sequence or structural similarity

Any process that modulates the frequency, rate or extent of protein localization to plasma membrane.

Genes annotated directly (1):
- zdhhc7 (zDHHC palmitoyltransferase 7): involved in, ISS

Genes annotated directly: involved in, IBA (5):
- camk2b1 (calcium/calmodulin dependent protein kinase II beta 1)
- camk2b2 (calcium/calmodulin dependent protein kinase II beta 2)
- camk2d1 (calcium/calmodulin dependent protein kinase II delta 1)
- camk2d2 (calcium/calmodulin dependent protein kinase II delta 2)
- camk2g1 (calcium/calmodulin dependent protein kinase II gamma 1)

Further genes annotated to more specific terms (6):
lyplal1, stac3, cnsta, aldh7a1, stac, gripap1

Identifier: GO:1903076
Synonyms: regulation of protein localization in plasma membrane
Parent terms: is a regulation of protein localization to cell periphery; is a regulation of protein localization to membrane
Regulates: regulates protein localization to plasma membrane
Child terms with annotated genes: regulation of Golgi to plasma membrane protein transport (3); negative regulation of protein localization to plasma membrane (2); positive regulation of protein localization to plasma membrane (3); regulation of endosome to plasma membrane protein transport (2)
